# PMC10245467-mmc3.pdf-277-TERF1 TERF1

Organism: Homo sapiens
Source: Enrichr library Rummagene transcription factors
Set type: gene sets mined from supplementary tables of open-access papers
Resource: https://rummagene.com/

Genes (51):
WDR37, FGD4, BEND3, BLOC1S4, SLC38A11, PSMA2, STAT2, TAF7, ABCB10, LRCOL1, IL4I1, NDUFAF1, SSRP1, AQP4, CYCS, DNAH2, TET1, PPP1R16A, KRT76, ALG2, CNOT1, CDH11, NPTX1, ELOVL1, MKRN2,
SDF4, TEX47, CLEC5A, RASL11A, SPARC, SARDH, LTBP1, BEND7, ZKSCAN3, CARF, MORF4L1, SLC39A4, GZMK, MACF1, TSSK4, OR4L1, DLK1, ZKSCAN4, NRAS, WDR77, ARHGEF17, GALK2, ADIPOR1, TNNI2, RER1,
POLR3C

Study: PMC10245467
